regulation of photoreceptor cell axon guidance
Drosophila melanogaster, Gene Ontology annotations

Any process that modulates the frequency, rate or extent of photoreceptor cell axon guidance.

Identifier: GO:2000289
Synonyms: regulation of photoreceptor cell axon pathfinding
Parent terms: is a regulation of axon guidance
Regulates: regulates photoreceptor cell axon guidance
Aspect: biological process
Evidence codes: IEA electronic annotation; IMP mutant phenotype

Genes annotated directly (3):
- NetA (Netrin-A): involved in, IMP PMID:22794263; IEA
- NetB (Netrin-B): involved in, IMP PMID:22794263; IEA
- Elp3 (Elongator complex protein 3): involved in, IMP PMID:18996918
